# activation of innate immune response

Organism: Xenopus laevis
Source: Gene Ontology annotations
Aspect: biological process
Evidence codes: IEA electronic annotation

Any process that initiates an innate immune response. Innate immune responses are defense responses mediated by germline encoded components that directly recognize components of potential pathogens. Examples of this process include activation of the hypersensitive response of Arabidopsis thaliana and activation of any NOD or TLR signaling pathway in vertebrate species.

Genes annotated directly (3):
- ikbke.L (inhibitor of nuclear factor kappa B kinase subunit epsilon L homeolog): acts upstream of or within, IEA
- tbk1.L (TANK binding kinase 1 L homeolog): acts upstream of or within, IEA
- tlr7.L (toll like receptor 7 L homeolog): acts upstream of or within, IEA

Further genes annotated to more specific terms (13):
myd88.L, myd88.S, ripk2.L, ripk2.S, tifa.S, tlr1.L, tlr2.S, tlr5.L, tlr6.L, traf3.L, traf3.S, unc93b1.L, xiap.L

Identifier: GO:0002218
Parent terms: is a activation of immune response; is a positive regulation of innate immune response
Child terms with annotated genes: innate immune response-activating signaling pathway (13)
